GO term: oxidative RNA demethylation
Species: Rattus norvegicus
Database: Gene Ontology annotations
Description: The removal of the methyl group from one or more nucleotides within an RNA molecule involving oxidation (i.e. electron loss) of one or more atoms.
Identifier: GO:0035513
Parent terms: is a RNA modification; is a oxidative demethylation
Aspect: biological process
Evidence codes: IBA biological aspect of ancestor; IEA electronic annotation; ISO sequence orthology; ISS sequence or structural similarity

Genes annotated directly (3):
- Alkbh1 (alkB homolog 1, histone H2A dioxygenase): involved in, IBA; IEA; ISO
- Alkbh7 (Alkbh7 RNA demethylase): involved in, IEA; ISO
- Jmjd6 (jumonji domain containing 6, arginine demethylase and lysine hydroxylase): involved in, ISS; ISO
